regulation of presynaptic membrane organization
Rattus norvegicus, Gene Ontology annotations

Any process that modulates the frequency, rate or extent of presynaptic membrane organization.

Identifier: GO:1901629
Synonyms: regulation of pre-synaptic membrane organization; regulation of presynaptic membrane organisation
Parent terms: is a regulation of synapse organization
Regulates: regulates presynaptic membrane organization
Child terms with annotated genes: positive regulation of presynaptic membrane organization (2)
Aspect: biological process
Evidence codes: ISO sequence orthology

Genes annotated directly (1):
- Lrrtm4 (leucine rich repeat transmembrane neuronal 4): acts upstream of or within, ISO

Further genes annotated to more specific terms (2):
- Apoe (apolipoprotein E)
- Lrp4 (LDL receptor related protein 4)
